Organism: Homo sapiens
Source: ChEA3 tissue library, all tissues
Content: genes co-expressed with the factor in samples of this tissue

Co-expressed genes (300):
MRPS31P2, RPL32P1, ATP5PDP4, SLC4A3, BNIP3P41, AC073052.1, CH17-258A22.4, BCAS2P2, NBPF14, RP11-240E2.2, RP11-709A23.2, CTD-2006C1.13, CHD1, TBC1D3L, TSBP1, GNPDA2, RP1-168P16.3, NBPF19, PPP1R3E, RP11-51L5.7, UGCG, BP-2171C21.6, C12orf71, HSPE1P18, KIF27,
RP11-385D13.1, MARCHF1, LRRC8B, TPTE2P3, LILRA4, ACTG1P17, UPK3A, NIF3L1, ZNF780B, MDM4, CLK1, SHPRH, FBXO46, RAB44, RP11-446P9.1, CLEC4C, CEP57L1, LAMTOR3P2, KANSL2, SPANXD, TEC, TNKS2, IREB2, POLR2J2, RCBTB1,
HLA-DMB, GOLGA8J, AC007325.1, FLT3, ZNF140, RP11-220I1.4, RP11-46H11.2, TBC1D32, BMS1P4, ST8SIA6, RP1-102G20.2, ZNF706, DCUN1D1, CALM2P1, CLEC4A, FASTKD3, PSME3IP1, SNAP23, SIRPB1, TOMM20L, GOLGA8N, BTBD10P2, PCDHGA7, GOPC, RP11-365O16.1,
N4BP2L2, ZNF548, DPEP2, MOB1B, FNDC3B, RP11-468O2.1, CASP8, NGLY1, LILRA1, PIAS2, AKAP13, DDHD1, AC005189.6, RP11-124L9.1, ZNF43, ASS1P1, PLAC8, RP4-777O23.3, HARBI1, NPIPB1P, RFC5, USP9YP21, RPP40, NPM1P4, RP11-490K7.4,
PACC1, AC024060.1, ATG2B, STAT2, KRT18P17, CTC-325H20.7, AFG2A, NAA16, OR10V3P, PTEN, RNASE6, RP11-471L13.3, CERKL, KRT18P68, ETV6, VRK2, ARID2, LRP8, RP4-635E18.9, RCOR3, COMMD3, RP11-665C16.1, VPS13C, ARPC3P1, RIMBP3B,
NKTR, IFT25, FAM91A1, ZBED5, ZNF839P1, KCNK17, APTX, RP11-114G11.3, GFM2, NR2C1, CARD8, PDE4DIPP4, RP1-179N16.3, KCNMB2, RHEX, RWDD4, PCNX1, USP15, ARMC8, ARID1A, SMG1, HSPD1P9, ARK2N, LILRA2, TSPY2,
SLC24A1, NCKAP1L, PDE7A, PARP16, SMARCA2, OSER1, BNIP3P22, RP5-1061H20.3, PPIP5K2, TASL, KRT18P14, DFFA, ZNF839, TEX10, ADAMTS7P4, PAN3, TMEM236, MCOLN2, ZNF439, RIN2, RP11-402L1.12, RP11-136I13.1, RP11-166B2.1, RP11-448N11.2, SHISAL2A,
GPBP1, BMS1P9, TMEM167B, HNRNPDL, CTD-3236F5.1, PIK3CG, SLIRP-OT1, LYRM7, ITGAE, TAF1, AC005779.2, CTAGE11P, STAU1, PIGL, NAGK, OGT, GOLGA8R, HSPE1P8, COX7BP2, RPL21P41, PPP1R8, ZBTB37, NPY, MBOAT4, NUP155,
RPL39, RAB21, CHM, CYB561A3, FAM106A, MTMR1, HLA-DPB1, HELZ, RP5-1000K24.2, RRN3P1, ARMH3, TBC1D5, CTC-575D19.1, CD37, ZNF791, DOCK11, GCNT1, IGLL3P, ZBTB11, NLRP12, CIITA, LY75-CD302, ZNF737, DNAJB7, MICOS10,
INPP5B, HSPE1P4, HGSNAT, NPHS1, GOLGA8A, VDAC1P7, RP11-526D8.11, LRRC58, ADRA1A, DNAJC10, H2AZP6, RO60, SYT15, N4BP2, TBCCD1, CTC-260E6.9, PLCD1, HLA-DMA, APBB1IP, CELF2, PRP4K, IL27RA, POU2F1, PTPRE, RPS3AP50,
RIOX2, GUSBP5, FNIP1, ZNF684, RAD51C, TOMM40L, C6orf163, AC133965.1, RSRP1, TMEM33, TTC14, ATP6V0A2, ARID4B, NOTCH2NLA, FNDC3A, RP11-419C5.2, ARHGAP1, NBPF15, HMG20A, AGAP4, TLL2, VWA7, SAP25, FGD2, CTD-3006G17.2,
VPS54, S100PBP, HMBOX1, ZNF430, GCG, MIDEAS, CSF2RA, DOCK8, KCTD18, POLI, ZNF789, WDR41, CMTM6, NEMP2, ZNF514, ABI1, RP11-44D5.1, OR7E59P, STK4, FANCL, CLEC12A, FNBP1P1, CHP1, ALG10B, ANKRD44

Transcription factor: ZNF700 (zinc finger protein 700)
